Organism: Homo sapiens
Source: GTRD 20.06 (part 6 of 9)
Method: at least one ChIP-seq meta-cluster of the factor in the promoter, -1000 to +100 bp from the transcription start site

Bound genes, continued:
IFIT3, IFIT5, IFITM1, IFITM10, IFITM2, IFITM3, IFNA14, IFNA2, IFNAR1, IFNAR2, IFNAR2-IL10RB, IFNGR1, IFNGR2, IFNL1, IFNL4, IFNL4P1, IFNLR1, IFNWP19, IFNWP5, IFRD1, IFRD2, IFT122, IFT140, IFT172, IFT20,
IFT22, IFT25, IFT27, IFT38, IFT43, IFT46, IFT52, IFT54, IFT56, IFT57, IFT70A, IFT70B, IFT74, IFT74-AS1, IFT80, IFT81, IFT88, IFTAP, IGBP1, IGBP1C, IGDCC3, IGDCC4, IGF1, IGF1R, IGF2BP1,
IGF2BP2, IGF2BP2-AS1, IGF2BP3, IGF2R, IGFALS, IGFBP1, IGFBP2, IGFBP3, IGFBP4, IGFBP5, IGFBP6, IGFBP7, IGFL2-AS1, IGFL4, IGFLR1, IGHA2, IGHD, IGHD1-14, IGHD1-20, IGHD1-7, IGHD3-9, IGHD6-13, IGHD7-27, IGHE, IGHEP2,
IGHG1, IGHG2, IGHG3, IGHG4, IGHJ1, IGHJ1P, IGHJ2, IGHJ2P, IGHJ3, IGHJ4, IGHJ5, IGHMBP2, IGHV1-24, IGHV3-35, IGHV3-63, IGHV6-1, IGHVII-49-1, IGHVIII-26-1, IGKC, IGLC1, IGLC6, IGLJ5, IGLL1, IGLV1-44, IGLV1-47,
IGLV3-19, IGLV3-22, IGLV3-7, IGLV3-9, IGLV4-69, IGLV6-57, IGLV7-43, IGLV9-49, IGLVI-70, IGSF10, IGSF11, IGSF22, IGSF23, IGSF3, IGSF6, IGSF9, IGSF9B, IK, IKBIP, IKBKB, IKBKB-DT, IKBKE, IKBKG, IKZF1, IKZF2,
IKZF3, IKZF4, IKZF5, IL10, IL10RA, IL10RB, IL11RA, IL12A, IL12A-AS1, IL12B, IL12RB1, IL12RB2, IL13, IL13RA1, IL13RA2, IL15, IL15RA, IL16, IL17B, IL17D, IL17RA, IL17RB, IL17RC, IL17RD, IL17RE,
IL17REL, IL18, IL18BP, IL18R1, IL18RAP, IL19, IL1A, IL1B, IL1R1, IL1R2, IL1RAP, IL1RN, IL20, IL20RA, IL21R, IL23A, IL23R, IL25, IL2RB, IL2RG, IL31RA, IL32, IL33R, IL34, IL3RA,
IL40, IL4I1, IL4R, IL5, IL5RA, IL6, IL6-AS1, IL6R, IL6R-AS1, IL6ST, IL6ST-DT, IL7, IL7R, ILDR1, ILDR2, ILF2, ILF3, ILF3-DT, ILK, ILRUN, ILRUN-AS1, IMMP1L, IMMP2L, IMMT, IMP3,
IMP4, IMPA1, IMPA2, IMPACT, IMPDH1, IMPDH1P10, IMPDH2, IMPG1, INAFM1, INAVA, INCA1, INCENP, ING1, ING2, ING2-DT, ING3, ING4, ING5, INGX, INHA, INHBA, INHBA-AS1, INHBC, INHBE, INIP,
INKA1, INKA2, INMT, INMT-MINDY4, INO80, INO80B, INO80B-WBP1, INO80C, INO80D, INO80E, INPP1, INPP4A, INPP4B, INPP5A, INPP5B, INPP5D, INPP5E, INPP5F, INPP5J, INPP5K, INPPL1, INS, INS-IGF2, INSC, INSIG1,
INSIG1-DT, INSIG2, INSL6, INSR, INSRR, INSYN1, INSYN2A, INTS1, INTS10, INTS11, INTS12, INTS13, INTS14, INTS15, INTS2, INTS3, INTS4, INTS5, INTS6, INTS6-AS1, INTS6L, INTS6L-AS1, INTS6P1, INTS7, INTS8,
INTS9, INTU, INVS, IP6K1, IP6K2, IP6K3, IPCEF1, IPMK, IPO11, IPO13, IPO4, IPO5, IPO7, IPO8, IPO9, IPO9-AS1, IPPK, IQANK1, IQCB1, IQCC, IQCE, IQCH, IQCH-AS1, IQCK, IQCN,
IQGAP1, IQGAP2, IQGAP3, IQSEC1, IQSEC2, IQSEC3, IQSEC3P3, IQUB, IRAG1, IRAG1-AS1, IRAG2, IRAK1, IRAK1BP1, IRAK2, IRAK3, IRAK4, IREB2, IRF1, IRF2, IRF2-DT, IRF2BP1, IRF2BP2, IRF2BPL, IRF3, IRF4,
IRF5, IRF6, IRF7, IRF8, IRF9, IRGM, IRGQ, IRS1, IRS2, IRX3, IRX4-DT, IRX6, ISCA1, ISCA2, ISCU, ISG15, ISG20, ISG20L2, ISL1, ISL1-DT, ISL2, ISLR, ISLR2, ISM1, ISM2,
ISOC1, ISOC2, IST1, ISY1, ISY1-RAB43, ISYNA1, ITCH, ITFG1, ITFG2, ITFG2-AS1, ITGA1, ITGA10, ITGA11, ITGA2, ITGA2B, ITGA3, ITGA4, ITGA5, ITGA6, ITGA7, ITGA9, ITGA9-AS1, ITGAE, ITGAL, ITGAM,
ITGAV, ITGAX, ITGB1, ITGB1-DT, ITGB1BP1, ITGB1BP2, ITGB2, ITGB2-AS1, ITGB3, ITGB3BP, ITGB4, ITGB5, ITGB6, ITGB7, ITGB8, ITGB8-AS1, ITGBL1, ITIH1, ITIH2, ITIH3, ITIH4, ITIH5, ITK, ITLN2, ITM2B,
ITM2C, ITPA, ITPK1, ITPKA, ITPKB, ITPKB-IT1, ITPKC, ITPR1, ITPR1-DT, ITPR2, ITPR3, ITPRID1, ITPRID2, ITPRIP, ITPRIPL1, ITPRIPL2, ITSN1, ITSN2, IVD, IVNS1ABP, IWS1, IYD, IZUMO1, IZUMO2, IZUMO4,
JADE1, JADE2, JAG1, JAG2, JAGN1, JAK1, JAK2, JAK3, JAKMIP1-DT, JAKMIP3, JAM2, JAML, JARID2, JARID2-AS1, JAZF1, JCAD, JCADP1, JDP2, JHY, JKAMP, JMJD1C, JMJD1C-AS1, JMJD4, JMJD4P1, JMJD6,
JMJD7, JMJD7-PLA2G4B, JMJD8, JMY, JOSD1, JOSD2, JPH2, JPH3, JPH4, JPT1, JPT2, JPX, JRK, JRKL, JSRP1, JTB, JTB-DT, JUN, JUNB, JUND, JUP, KALRN, KANK1, KANK2, KANK3,
KANK4, KANSL1, KANSL1-AS1, KANSL1L, KANSL2, KANSL3, KANTR, KARS1, KARS1P2, KASH5, KAT14, KAT2A, KAT2B, KAT5, KAT6A, KAT6B, KAT7, KAT8, KATNA1, KATNAL1, KATNAL2, KATNB1, KATNBL1, KATNIP, KAZALD1,
KAZALD1-DT, KAZN, KAZN-AS1, KBTBD11-OT1, KBTBD2, KBTBD3, KBTBD4, KBTBD6, KBTBD6-DT, KBTBD7, KBTBD8, KC877392.1, KCMF1, KCNA1, KCNA2, KCNA3, KCNA4, KCNAB1, KCNAB2, KCNAB3, KCNB1, KCNB2, KCNC1, KCNC2, KCNC3,
KCNC4, KCNC4-DT, KCND1, KCND2, KCND3, KCNE1, KCNE3, KCNE4, KCNF1, KCNG1, KCNG3, KCNH1, KCNH2, KCNH3, KCNH4, KCNH5, KCNH6, KCNH7, KCNH8, KCNIP1, KCNIP1-OT1, KCNIP2, KCNIP2-AS1, KCNIP3, KCNIP4,
KCNJ11, KCNJ12, KCNJ15, KCNJ2, KCNJ2-AS1, KCNJ3, KCNJ4, KCNJ5, KCNJ5-AS1, KCNJ6, KCNJ8, KCNJ9, KCNK1, KCNK10, KCNK12, KCNK13, KCNK15, KCNK16, KCNK2, KCNK4, KCNK4-CATSPERZ, KCNK5, KCNK6, KCNK9, KCNMA1,
KCNMB4, KCNN1, KCNN2, KCNN3, KCNN4, KCNQ1, KCNQ1OT1, KCNQ2, KCNQ3, KCNQ4, KCNQ5, KCNS1, KCNS2, KCNS3, KCNT1, KCNT2, KCP, KCTD1, KCTD10, KCTD11, KCTD12, KCTD13, KCTD14, KCTD15, KCTD16,
KCTD17, KCTD18, KCTD19, KCTD2, KCTD20, KCTD21, KCTD21-AS1, KCTD3, KCTD5, KCTD6, KCTD7, KCTD8, KCTD9, KDELR1, KDELR2, KDF1, KDM1A, KDM1B, KDM2A, KDM2B, KDM3A, KDM3B, KDM4A, KDM4B, KDM4C,
KDM4D, KDM5A, KDM5B, KDM5C, KDM5D, KDM6A, KDM6B, KDM7A, KDM7A-DT, KDM8, KDR, KDSR, KDSR-DT, KEAP1, KEL, KF456478.1, KGD4, KHDC1, KHDC1-AS1, KHDC4, KHDRBS1, KHDRBS2, KHDRBS3, KHK, KHNYN,
KHSRP, KIAA0040, KIAA0232, KIAA0319, KIAA0319L, KIAA0513, KIAA0586, KIAA0753, KIAA0825, KIAA0930, KIAA1143, KIAA1191, KIAA1191P2, KIAA1217, KIAA1328, KIAA1549, KIAA1549L, KIAA1586, KIAA1614, KIAA1671, KIAA1671-AS1, KIAA1755, KIAA1958, KIAA2012, KIAA2013,
KIAA2013P1, KICS2, KIDINS220, KIF11, KIF13A, KIF14, KIF15, KIF16B, KIF17, KIF18A, KIF18B, KIF19, KIF1A, KIF1B, KIF1C, KIF20A, KIF20B, KIF21A, KIF21B, KIF22, KIF23, KIF23-AS1, KIF25, KIF26A, KIF26B,
KIF27, KIF2A, KIF2B, KIF2C, KIF3A, KIF3AP1, KIF3B, KIF3C, KIF4A, KIF4B, KIF5B, KIF5C, KIF6, KIF7, KIF9, KIFAP3, KIFBP, KIFC1, KIFC2, KIFC3, KIN, KIR3DX1, KIRREL1, KIRREL2, KIRREL3,
KIRREL3-AS3, KISS1R, KIT, KITLG, KIZ, KLB, KLC1, KLC2, KLC3, KLC4, KLF10, KLF11, KLF13, KLF15, KLF16, KLF17P2, KLF2, KLF2-DT, KLF2P4, KLF3, KLF4, KLF4P1, KLF5, KLF6, KLF7,
KLHDC1, KLHDC10, KLHDC2, KLHDC3, KLHDC4, KLHDC7A, KLHDC7B, KLHDC7B-DT, KLHDC8A, KLHDC8B, KLHDC9, KLHL10, KLHL11, KLHL12, KLHL13, KLHL14, KLHL17, KLHL18, KLHL2, KLHL20, KLHL21, KLHL22, KLHL24, KLHL25P1, KLHL26,
KLHL27, KLHL28, KLHL29, KLHL3, KLHL32, KLHL33, KLHL35, KLHL36, KLHL38, KLHL41, KLHL42, KLHL5, KLHL6, KLHL6-AS1, KLHL7, KLHL8, KLK11, KLK15, KLK2, KLK4, KLK6, KLK7, KLKB1, KLLN, KLRD1,
KLRG1, KLRK1, KMO, KMT2A, KMT2B, KMT2C, KMT2D, KMT2E, KMT5A, KMT5AP3, KMT5B, KMT5C, KNCN, KNG1, KNL1, KNOP1, KNSTRN, KNTC1, KPNA1, KPNA2, KPNA3, KPNA4, KPNA5, KPNA6, KPNA7,
KPNB1, KPNB1-DT, KPTN, KRABD1, KRABD2, KRABD3, KRABD4, KRABD5, KRAS, KRCC1, KREMEN1, KRI1, KRIT1, KRR1, KRT10, KRT10-AS1, KRT13, KRT16, KRT17P3, KRT18, KRT18P1, KRT18P17, KRT18P23, KRT18P32, KRT18P45,
KRT18P53, KRT18P55, KRT18P58, KRT18P64, KRT222, KRT23, KRT36, KRT5, KRT6C, KRT7, KRT7-AS, KRT72, KRT73-AS1, KRT78, KRT79, KRT8, KRT80, KRT87P, KRT89P, KRT8P12, KRT8P33, KRT8P36, KRTAP10-5, KRTAP10-6, KRTAP12-1,
KRTAP12-3, KRTAP12-5P, KRTAP17-1, KRTAP2-3, KRTAP29-1, KRTAP3-1, KRTAP4-4, KRTAP5-10, KRTAP5-11, KRTAP5-5, KRTAP5-7, KRTAP5-AS1, KRTCAP2, KRTCAP3, KRTDAP, KSR1, KSR2, KTI12, KTN1, KTN1-AS1, KU-MEL-3, KXD1, KYAT1, KYAT3, KYNU,
L2HGDH, L3HYPDH, L3MBTL1, L3MBTL2, L3MBTL3, L3MBTL4, LACC1, LACTB, LACTB2, LACTB2-AS1, LACTBL1, LAD1, LAGE3, LAIR1, LAMA2, LAMA3, LAMA4, LAMA5, LAMA5-AS1, LAMB1, LAMB2, LAMB3, LAMC1, LAMC2, LAMC3,
LAMP1, LAMP2, LAMP3, LAMTOR1, LAMTOR2, LAMTOR3, LAMTOR4, LAMTOR5, LAMTOR5-AS1, LANCL1, LANCL2, LAP3, LAPTM4A, LAPTM4B, LAPTM5, LARGE1, LARGE1-AS1, LARGE2, LARP1, LARP1B, LARP1BP1, LARP1BP2, LARP4, LARP4B, LARP6,
LARP7, LARP7P1, LARS1, LARS2, LAS1L, LASP1, LAT, LAT2, LATS1, LATS2, LAX1, LAYN, LBH, LBHD1, LBP, LBR, LBX1, LBX1-AS1, LBX2, LBX2-AS1, LCA5, LCA5L, LCAT, LCDR, LCE1B,
LCE3A, LCE4A, LCIIAR, LCK, LCLAT1, LCMT1, LCMT1-AS1, LCMT2, LCN10, LCN12, LCN15, LCN2, LCN6, LCN8, LCN9, LCOR, LCORL, LCP1, LCP2, LCT-AS1, LDAF1, LDAH, LDB1, LDB3, LDC1P,
LDHA, LDHAL6A, LDHB, LDHC, LDHD, LDLR, LDLRAD3, LDLRAD4, LDLRAD4-AS1, LDLRAD4-AS3, LDLRAP1, LEAP2, LEF1, LEF1-AS1, LEFTY1, LEFTY2, LEKR1, LEMD1, LEMD1-DT, LEMD2, LEMD3, LENG8, LENG8-AS1, LEO1, LEP,
LEPR, LEPROT, LEPROTL1, LETM1, LETM2, LETMD1, LETR1, LFNG, LGALS1, LGALS12, LGALS2, LGALS3, LGALS3BP, LGALS4, LGALS8, LGALS8-AS1, LGALS9, LGALSL, LGI1, LGI3, LGI4, LGMN, LGR4, LGR5, LGR6,
LHCGR, LHFPL1, LHFPL2, LHFPL3, LHFPL4, LHFPL5, LHPP, LHX1, LHX1-DT, LHX2, LHX6, LHX8, LIAS, LIAT1, LIF, LIF-AS1, LIF-AS2, LIFR, LIFR-AS1, LIG1, LIG3, LIG4, LILRA1, LILRA2, LILRB1,
LILRB2, LILRB3, LILRB4, LILRP2, LIMA1, LIMCH1, LIMD1, LIMD2, LIME1, LIMK1, LIMK2, LIMS1, LIMS2, LIN28B, LIN28B-AS1, LIN37, LIN52, LIN54, LIN7A, LIN7B, LIN7C, LIN9, LINC-PINT, LINC00028, LINC00051,
LINC00112, LINC00114, LINC00160, LINC00161, LINC00189, LINC00200, LINC00216, LINC00222, LINC00229, LINC00237, LINC00240, LINC00242, LINC00244, LINC00261, LINC00297, LINC00301, LINC00304, LINC00310, LINC00311, LINC00327, LINC00336, LINC00339, LINC00365, LINC00385, LINC00424,
LINC00426, LINC00454, LINC00460, LINC00466, LINC00467, LINC00471, LINC00472, LINC00473, LINC00479, LINC00484, LINC00486, LINC00487, LINC00506, LINC00515, LINC00536, LINC00543, LINC00567, LINC00574, LINC00583, LINC00592, LINC00602, LINC00605, LINC00606, LINC00607, LINC00609,
LINC00612, LINC00620, LINC00635, LINC00639, LINC00640, LINC00652, LINC00656, LINC00658, LINC00661, LINC00662, LINC00664, LINC00667, LINC00668, LINC00676, LINC00680, LINC00682, LINC00706, LINC00707, LINC00838, LINC00847, LINC00853, LINC00856, LINC00857, LINC00862, LINC00869,
LINC00870, LINC00877, LINC00879, LINC00880, LINC00881, LINC00885, LINC00886, LINC00896, LINC00898, LINC00904, LINC00907, LINC00910, LINC00917, LINC00921, LINC00922, LINC00926, LINC00933, LINC00937, LINC00939, LINC00940, LINC00941, LINC00954, LINC00957, LINC00958, LINC00964,
LINC00968, LINC00972, LINC00973, LINC00996, LINC01003, LINC01010, LINC01011, LINC01012, LINC01013, LINC01015, LINC01018, LINC01038, LINC01056, LINC01089, LINC01091, LINC01093, LINC01097, LINC01101, LINC01111, LINC01115, LINC01116, LINC01117, LINC01124, LINC01126, LINC01128,
LINC01132, LINC01134, LINC01140, LINC01143, LINC01144, LINC01148, LINC01149, LINC01152, LINC01159, LINC01168, LINC01176, LINC01191, LINC01194, LINC01201, LINC01205, LINC01210, LINC01215, LINC01227, LINC01229, LINC01231, LINC01233, LINC01250, LINC01254, LINC01257, LINC01258,
LINC01259, LINC01260, LINC01262, LINC01266, LINC01270, LINC01271, LINC01273, LINC01275, LINC01280, LINC01283, LINC01285, LINC01290, LINC01291, LINC01293, LINC01300, LINC01303, LINC01307, LINC01315, LINC01322, LINC01331, LINC01336, LINC01339, LINC01342, LINC01347, LINC01348,
LINC01352, LINC01353, LINC01354, LINC01356, LINC01359, LINC01360, LINC01364, LINC01366, LINC01370, LINC01375, LINC01376, LINC01392, LINC01395, LINC01409, LINC01414, LINC01426, LINC01431, LINC01436, LINC01443, LINC01444, LINC01451, LINC01465, LINC01471, LINC01483, LINC01484,
LINC01485, LINC01502, LINC01503, LINC01504, LINC01506, LINC01507, LINC01508, LINC01511, LINC01513, LINC01518, LINC01526, LINC01531, LINC01537, LINC01547, LINC01549, LINC01550, LINC01551, LINC01558, LINC01559, LINC01564, LINC01565, LINC01569, LINC01572, LINC01585, LINC01586,
LINC01587, LINC01589, LINC01592, LINC01600, LINC01605, LINC01606, LINC01607, LINC01623, LINC01629, LINC01635, LINC01639, LINC01648, LINC01654, LINC01656, LINC01664, LINC01671, LINC01679, LINC01684, LINC01686, LINC01692, LINC01694, LINC01703, LINC01704, LINC01718, LINC01730,
LINC01738, LINC01739, LINC01750, LINC01757, LINC01767, LINC01770, LINC01775, LINC01776, LINC01778, LINC01779, LINC01780, LINC01808, LINC01815, LINC01816, LINC01820, LINC01824, LINC01831, LINC01833, LINC01843, LINC01844, LINC01852, LINC01864, LINC01872, LINC01875, LINC01888,
LINC01893, LINC01902, LINC01903, LINC01907, LINC01909, LINC01910, LINC01923, LINC01924, LINC01929, LINC01931, LINC01954, LINC01960, LINC01962, LINC01963, LINC01968, LINC01970, LINC01972, LINC01978, LINC01979, LINC01985, LINC01990, LINC01992, LINC01993, LINC02002, LINC02003,
LINC02015, LINC02018, LINC02026, LINC02028, LINC02029, LINC02037, LINC02043, LINC02055, LINC02068, LINC02069, LINC02074, LINC02090, LINC02093, LINC02097, LINC02098, LINC02104, LINC02118, LINC02125, LINC02126, LINC02130, LINC02135, LINC02139, LINC02140, LINC02153, LINC02159,
LINC02160, LINC02166, LINC02167, LINC02168, LINC02174, LINC02175, LINC02188, LINC02189, LINC02192, LINC02193, LINC02199, LINC02202, LINC02210, LINC02212, LINC02213, LINC02217, LINC02218, LINC02226, LINC02236, LINC02243, LINC02245, LINC02251, LINC02253, LINC02259, LINC02272,
LINC02274, LINC02275, LINC02280, LINC02285, LINC02288, LINC02289, LINC02293, LINC02309, LINC02314, LINC02321, LINC02323, LINC02328, LINC02331, LINC02343, LINC02348, LINC02351, LINC02352, LINC02356, LINC02361, LINC02363, LINC02366, LINC02367, LINC02368, LINC02372, LINC02377,
LINC02380, LINC02381, LINC02389, LINC02391, LINC02404, LINC02408, LINC02410, LINC02412, LINC02418, LINC02453, LINC02454, LINC02458, LINC02470, LINC02471, LINC02481, LINC02482, LINC02487, LINC02506, LINC02511, LINC02517, LINC02518, LINC02522, LINC02532, LINC02535, LINC02537,
LINC02541, LINC02546, LINC02547, LINC02552, LINC02569, LINC02579, LINC02583, LINC02590, LINC02593, LINC02608, LINC02609, LINC02610, LINC02611, LINC02614, LINC02615, LINC02620, LINC02623, LINC02633, LINC02642, LINC02652, LINC02659, LINC02674, LINC02683, LINC02684, LINC02693,
LINC02702, LINC02709, LINC02716, LINC02722, LINC02723, LINC02724, LINC02733, LINC02739, LINC02742, LINC02746, LINC02747, LINC02749, LINC02753, LINC02754, LINC02755, LINC02756, LINC02757, LINC02762, LINC02764, LINC02766, LINC02774, LINC02777, LINC02798, LINC02800, LINC02823,
LINC02831, LINC02843, LINC02845, LINC02846, LINC02848, LINC02851, LINC02862, LINC02863, LINC02864, LINC02870, LINC02875, LINC02880, LINC02882, LINC02884, LINC02889, LINC02897, LINC02898, LINC02899, LINC02901, LINC02907, LINC02914, LINC02930, LINC02941, LINC02955, LINC02957,
LINC02963, LINC02965, LINC02980, LINC02981, LINC02983, LINC02985, LINC02987, LINC02991, LINC02997, LINC03002, LINC03008, LINC03009, LINC03011, LINC03013, LINC03014, LINC03015, LINC03016, LINC03017, LINC03021, LINC03033, LINC03040, LINC03050, LINC03051, LINC03052, LINC03057,
LINC03062, LINC03064, LINC03065, LINC03107, LINC03110, LINC03123, LINC03125, LINC03126, LINC03129, LINC03140, LINC03143, LINC03146, LINC03235, LINGO1, LINGO1-AS1, LINGO1-AS2, LINS1, LIPA, LIPC, LIPC-AS1, LIPE, LIPG, LIPH, LIPT1, LIPT2,
LIPT2-AS1, LITAF, LITAFD, LITATS1, LIX1, LIX1L, LIX1L-AS1, LKAAEAR1, LL0XNC01-250H12.3, LLGL1, LLGL2, LLPH, LLPH-DT, LMAN1, LMAN1L, LMAN2, LMAN2L, LMBR1, LMBR1L, LMBRD1, LMBRD2, LMCD1, LMF1, LMF1-AS1, LMF2,
LMLN, LMNA, LMNB1, LMNB1-DT, LMNB2, LMNTD1, LMNTD2, LMO1, LMO2, LMO3, LMO4, LMO7, LMO7-AS1, LMOD1, LMTK1, LMTK2, LMTK3, LMX1A, LMX1B, LMX1B-DT, LNC-LBCS, LNC-RHL1, LNCATV, LNCMB1, LNCMB2,
LNCOC1, LNCTAM34A, LNP1, LNPEP, LNPK, LNX1-AS1, LNX2, LOC100128059, LOC100128093, LOC100128362, LOC100128548, LOC100128770, LOC100129078, LOC100129215, LOC100129422, LOC100129434, LOC100129554, LOC100129589, LOC100129616, LOC100129844, LOC100129923, LOC100130137, LOC100130548, LOC100130587, LOC100130612,
LOC100130731, LOC100131041, LOC100131348, LOC100131496, LOC100132857, LOC100287243, LOC100287290, LOC100287808, LOC100288001, LOC100288073, LOC100288097, LOC100288123, LOC100288172, LOC100288637, LOC100289206, LOC100289230, LOC100418888, LOC100419046, LOC100419154, LOC100419293, LOC100419572, LOC100419812, LOC100419839, LOC100419977, LOC100420066,
LOC100420423, LOC100420642, LOC100420680, LOC100420683, LOC100420800, LOC100420944, LOC100421165, LOC100421173, LOC100421257, LOC100421259, LOC100421347, LOC100421622, LOC100421658, LOC100421868, LOC100422020, LOC100422300, LOC100422399, LOC100422639, LOC100500719, LOC100505774, LOC100505942, LOC100505985, LOC100506235, LOC100506271, LOC100506405,
LOC100506474, LOC100506551, LOC100507053, LOC100507250, LOC100507384, LOC100507562, LOC100533653, LOC100533852, LOC100652758, LOC100652967, LOC100996437, LOC100996660, LOC100996696, LOC101060199, LOC101926907, LOC101927018, LOC101927259, LOC101927269, LOC101927344, LOC101927413, LOC101927495, LOC101927572, LOC101927588, LOC101927605, LOC101927608,
LOC101927609, LOC101927661, LOC101927687, LOC101927702, LOC101927727, LOC101927793, LOC101927798, LOC101927822, LOC101927839, LOC101927993, LOC101928008, LOC101928053, LOC101928087, LOC101928093, LOC101928253, LOC101928295, LOC101928389, LOC101928450, LOC101928499, LOC101928565, LOC101928596, LOC101928733, LOC101928782, LOC101928796, LOC101928881,
LOC101928893, LOC101928894, LOC101928924, LOC101928994, LOC101929270, LOC101929297, LOC101929305, LOC101929372, LOC101929408, LOC101929470, LOC101929488, LOC101929494, LOC101929566, LOC101929609, LOC101929657, LOC101929698, LOC101930028, LOC101930276, LOC102546299, LOC102723305, LOC102723324, LOC102723413, LOC102723544, LOC102723566, LOC102723701,
LOC102723834, LOC102723878, LOC102724023, LOC102724178, LOC102724511, LOC102724560, LOC102724624, LOC102724652, LOC102724768, LOC102724877, LOC105274304, LOC105369147, LOC105369167, LOC105369329, LOC105369558, LOC105369728, LOC105369885, LOC105369908, LOC105370047, LOC105370061, LOC105370103, LOC105370185, LOC105370455, LOC105370489, LOC105370532,
LOC105370645, LOC105370777, LOC105370792, LOC105370921, LOC105370941, LOC105370947, LOC105370969, LOC105370993, LOC105371022, LOC105371062, LOC105371083, LOC105371200, LOC105371240, LOC105371279, LOC105371335, LOC105371430, LOC105371559, LOC105371597, LOC105371734, LOC105371757, LOC105371762, LOC105371773, LOC105371789, LOC105371824, LOC105371899,
LOC105371956, LOC105371993, LOC105372068, LOC105372165, LOC105372295, LOC105372424, LOC105372430, LOC105372441, LOC105372480, LOC105372705, LOC105372710, LOC105372753, LOC105372969, LOC105372988, LOC105373346, LOC105373352, LOC105373418, LOC105373496, LOC105373974, LOC105374041, LOC105374042, LOC105374088, LOC105374308, LOC105374328, LOC105374524,
LOC105374629, LOC105374655, LOC105374768, LOC105374796, LOC105374943, LOC105374971, LOC105375070, LOC105375168, LOC105375344, LOC105375448, LOC105375589, LOC105375614, LOC105375743, LOC105375781, LOC105375903, LOC105375924, LOC105376060, LOC105376292, LOC105376314, LOC105376805, LOC105376892, LOC105376944, LOC105377155, LOC105377198, LOC105377203,
LOC105377329, LOC105377603, LOC105378482, LOC107984010, LOC107984643, LOC107984851, LOC107984918, LOC107984948, LOC107985020, LOC107985101, LOC107985532, LOC107985640, LOC107985792, LOC107986208, LOC107986277, LOC107986281, LOC107986400, LOC107986448, LOC107986494, LOC107986822, LOC107986951, LOC110467521, LOC110467523, LOC112267969, LOC112268032,
LOC112268136, LOC112268198, LOC112268270, LOC112268411, LOC117779438, LOC122526780, LOC124900188, LOC124900193, LOC124900201, LOC124900202, LOC124900203, LOC124900217, LOC124900256, LOC124900268, LOC124900275, LOC124900291, LOC124900311, LOC124900316, LOC124900322, LOC124900324, LOC124900329, LOC124900339, LOC124900352, LOC124900370, LOC124900372,
LOC124900375, LOC124900383, LOC124900399, LOC124900414, LOC124900429, LOC124900455, LOC124900457, LOC124900476, LOC124900521, LOC124900541, LOC124900554, LOC124900558, LOC124900562, LOC124900609, LOC124900637, LOC124900890, LOC124901355, LOC124901405, LOC124901409, LOC124901499, LOC124901582, LOC124901619, LOC124901990, LOC124902076, LOC124902100,
LOC124902108, LOC124902280, LOC124902453, LOC124902537, LOC124902568, LOC124902596, LOC124902629, LOC124902727, LOC124902752, LOC124902769, LOC124902815, LOC124902888, LOC124902923, LOC124903031, LOC124903037, LOC124903254, LOC124903256, LOC124903387, LOC124903523, LOC124903567, LOC124903574, LOC124903615, LOC124903629, LOC124903667, LOC124903931,
LOC124904039, LOC124904048, LOC124904072, LOC124904154, LOC124904242, LOC124904411, LOC124904522, LOC124904546, LOC124904553, LOC124904613, LOC124904634, LOC124904642, LOC124904695, LOC124904710, LOC124904756, LOC124904769, LOC124904890, LOC124904917, LOC124904963, LOC124905068, LOC124905069, LOC124905092, LOC124905119, LOC124905134, LOC124905170,
LOC124905349, LOC124906194, LOC124906209, LOC124906348, LOC124906712, LOC124906892, LOC124907725, LOC124907760, LOC124907880, LOC124907890, LOC124907978, LOC124908064, LOC124909376, LOC124909446, LOC127814295, LOC154449, LOC158434, LOC283683, LOC284788, LOC284798, LOC285804, LOC317727, LOC347097, LOC375196, LOC388282,
LOC389602, LOC390251, LOC390282, LOC391713, LOC400026, LOC400622, LOC442427, LOC613206, LOC642474, LOC643381, LOC644169, LOC645967, LOC646012, LOC646804, LOC729141, LOC729532, LOC729732, LOC730098, LOC730338, LOC730668, LOC780529, LOC93429, LOH12CR2, LONP1, LONP2,
LONRF1, LONRF3, LOX, LOXHD1, LOXL1, LOXL1-AS1, LOXL2, LOXL2-AS1, LOXL3, LOXL4, LPA, LPAL2, LPAR1, LPAR2, LPAR5, LPAR6, LPCAT1, LPCAT2, LPCAT3, LPCAT4, LPGAT1, LPGAT1-AS1, LPIN1, LPIN2, LPIN3,
LPP, LPP-AS2, LPXN, LRAT, LRATD1, LRATD2, LRBA, LRCH1, LRCH3, LRCH4, LRCOL1, LRFN2, LRFN4, LRFN5, LRG1, LRGUK, LRIF1, LRIG1, LRIG2, LRIG2-DT, LRIG3, LRIG3-DT, LRIT1, LRIT3, LRMDA,
LRP1, LRP10, LRP11, LRP12, LRP1B, LRP2BP, LRP3, LRP4, LRP4-AS1, LRP5, LRP5L, LRP6, LRPAP1, LRPPRC, LRR1, LRRC1, LRRC10, LRRC14, LRRC14B, LRRC2, LRRC2-AS1, LRRC20, LRRC23, LRRC24, LRRC25,
LRRC27, LRRC28, LRRC3, LRRC3-DT, LRRC31, LRRC32, LRRC34, LRRC36, LRRC37A17P, LRRC37A3, LRRC37A5P, LRRC37A7P, LRRC37B, LRRC38, LRRC3B, LRRC4, LRRC40, LRRC41, LRRC42, LRRC43, LRRC45, LRRC46, LRRC47, LRRC49, LRRC4C,
LRRC51, LRRC52, LRRC52-AS1, LRRC56, LRRC57, LRRC58, LRRC59, LRRC61, LRRC7, LRRC71, LRRC74B, LRRC75A, LRRC75B, LRRC77P, LRRC78P, LRRC8A, LRRC8B, LRRC8C, LRRC8C-DT, LRRC8D, LRRC8E, LRRC9, LRRCC1, LRRD1, LRRFIP1,
LRRFIP2, LRRIQ3, LRRK1, LRRK2, LRRN1, LRRN2, LRRTM3, LRSAM1, LRTM1, LRTM2, LRWD1, LSAMP, LSG1, LSM1, LSM10, LSM11, LSM12, LSM14A, LSM14B, LSM2, LSM3, LSM4, LSM5, LSM6, LSM7,
LSM8, LSP1, LSP1P1, LSR, LSS, LST1, LTA, LTA4H, LTAP1, LTB4R, LTB4R2, LTBP1, LTBP2, LTBP3, LTBP4, LTBR, LTC4S, LTF, LTN1, LTO1, LTV1, LUC7L, LUC7L2, LUC7L3, LUCAT1,
LURAP1, LURAP1L, LURAP1L-AS1, LUZP1, LUZP2, LVRN, LXN, LY6E, LY6G5C, LY6K, LY6S-AS1, LY75, LY75-CD302, LY86, LY86-AS1, LY9, LYAR, LYL1, LYN, LYNX1, LYPD1, LYPD3, LYPD4, LYPD5, LYPD6,
LYPLA1, LYPLA2, LYPLAL1, LYPLAL1-DT, LYRM1, LYRM2, LYRM4, LYRM7, LYRM9, LYSET, LYSMD1, LYSMD2, LYSMD3, LYSMD4, LYST, LYVE1, LYZ, LYZL2, LZIC, LZTFL1, LZTR1, LZTS2, LZTS3, M1AP, M6PR,
MAB21L3, MAB21L4, MACC1, MACF1, MACIR, MACO1, MACROD1, MACROH2A1, MACROH2A2, MAD1L1, MAD2L1, MAD2L1BP, MAD2L2, MADCAM1, MADD, MAEA, MAEL, MAF, MAF1, MAFA, MAFB, MAFF, MAFG, MAFG-AS1, MAFK,
MAFTRR, MAG, MAGEB17, MAGED1, MAGEF1, MAGEH1, MAGI1, MAGI1-IT1, MAGI2, MAGI2-AS3, MAGI3, MAGIX, MAGOH, MAGOH-DT, MAGOHB, MAGT1, MAHAC, MAIP1, MAJIN, MAK, MAK16, MAL, MAL2, MALAT1, MALL,
MALRD1, MALSU1, MALT1, MAMDC2, MAMDC4, MAML1, MAML2, MAML3, MAMLD1, MAMSTR, MAN1A1, MAN1A2, MAN1B1, MAN1B1-DT, MAN1C1, MAN2A1, MAN2A2, MAN2B1, MAN2B2, MAN2C1, MANBA, MANBAL, MANCR, MANEA, MANEA-DT,
MANEAL, MANF, MANSC1, MAOA, MAOB, MAP1A, MAP1B, MAP1LC3A, MAP1LC3B, MAP1LC3B2, MAP1S, MAP2, MAP2K1, MAP2K2, MAP2K3, MAP2K4, MAP2K4P1, MAP2K5, MAP2K5-DT, MAP2K6, MAP2K7, MAP3K1, MAP3K10, MAP3K11, MAP3K12,
MAP3K13, MAP3K14, MAP3K2, MAP3K2-DT, MAP3K20, MAP3K21, MAP3K3, MAP3K4, MAP3K4-AS1, MAP3K5, MAP3K6, MAP3K7, MAP3K7CL, MAP3K8, MAP3K9, MAP3K9-DT, MAP4, MAP4K1, MAP4K1-AS1, MAP4K2, MAP4K3, MAP4K3-DT, MAP4K4, MAP4K5, MAP6,
MAP6D1, MAP7, MAP7-AS1, MAP7D1, MAP7D3, MAP9, MAPDA, MAPK1, MAPK10, MAPK11, MAPK12, MAPK13, MAPK14, MAPK15, MAPK1IP1L, MAPK3, MAPK4, MAPK6, MAPK6-DT, MAPK7, MAPK8, MAPK8IP1, MAPK8IP2, MAPK8IP3, MAPK9,
MAPKAP1, MAPKAPK3, MAPKAPK5, MAPKAPK5-AS1, MAPKBP1, MAPRE1, MAPRE2, MAPT, MARCHF1, MARCHF10, MARCHF10-AS1, MARCHF2, MARCHF3, MARCHF4, MARCHF5, MARCHF6, MARCHF6-DT, MARCHF7, MARCHF8, MARCHF9, MARCKS, MARCO, MARCOL, MARF1, MARK1,
MARK2, MARK3, MARK4, MARS1, MARVELD1, MARVELD2, MARVELD3, MAS1, MAS1L, MASCRNA, MASP1, MASP2, MAST1, MAST2, MAST3, MAST4, MASTL, MAT1A, MAT2A, MAT2B, MATCAP1, MATCAP2, MATK, MATN1, MATN1-AS1,
MATN2, MATN3, MATR3, MAU2, MAVS, MAX, MAZ, MB, MB21D2, MBD1, MBD2, MBD3, MBD3L1, MBD4, MBD5, MBD6, MBIP, MBL1P, MBL2, MBLAC1, MBLAC2, MBNL1, MBNL2, MBNL3, MBOAT1,
MBOAT2, MBOAT7, MBP, MBTD1, MBTPS1, MBTPS2, MC1R, MC2R, MC5R, MCAM, MCAT, MCC, MCCC1, MCCC2, MCCD1P1, MCEE, MCEMP1, MCF2L, MCF2L2, MCFD2, MCHR1, MCHR2-AS1, MCL1, MCM10, MCM2,
MCM3, MCM3AP, MCM3AP-AS1, MCM4, MCM5, MCM6, MCM7, MCM8, MCM8-AS1, MCM9, MCMBP, MCMDC2, MCOLN1, MCOLN2, MCOLN3, MCPH1, MCPH1-DT, MCRIP1, MCRIP2, MCRS1, MCTP1, MCTP2, MCTS1, MCTS2, MCU,
MCUB, MCUR1, MDC1, MDFI, MDFIC, MDGA1, MDGA2, MDH1, MDH1B, MDH2, MDK, MDM2, MDM4, MDN1, MDP1, MDS2, ME1, ME2, ME3, MEA1, MEAF6, MEAK7, MECOM, MECP2, MECR,
MED1, MED10, MED11, MED12L, MED13, MED13L, MED14, MED15, MED16, MED17, MED18, MED19, MED20, MED21, MED22, MED23, MED24, MED25, MED26, MED27, MED28, MED28-DT, MED29, MED30, MED31,
MED4, MED6, MED7, MED8, MED9, MEDAG, MEF2A, MEF2C, MEF2C-AS1, MEF2C-AS2, MEF2D, MEFV, MEG3, MEGF10, MEGF6, MEGF8, MEGF9, MEI1, MEIG1, MEIKIN, MEIOB, MEIOSIN, MEIS1, MEIS2, MEIS3,
MELK, MELTF, MELTF-AS1, MEMO1, MEMO1P4, MEN1, MEOX2, MEP1A, MEP1B, MEPCE, MERTK, MESD, MESP1, MEST, MESTIT1, MET, METAP1, METAP1D, METAP2, Metazoa_SRP, METRN, METRNL, METTL1, METTL13, METTL14,
METTL14-DT, METTL15, METTL16, METTL17, METTL18, METTL21A, METTL21EP, METTL22, METTL23, METTL24, METTL25, METTL25B, METTL26, METTL2A, METTL2B, METTL3, METTL4, METTL5, METTL6, METTL8, METTL9, MEX3A, MEX3B, MEX3C, MFAP1,
MFAP2, MFAP3, MFAP4, MFAP5, MFF, MFF-DT, MFGE8, MFHAS1, MFN1, MFN2, MFNG, MFSD1, MFSD11, MFSD12, MFSD2A, MFSD2B, MFSD6, MFSD6L, MFSD8, MGA, MGAT1, MGAT2, MGAT3, MGAT4A, MGAT4B,
MGAT4C, MGAT5, MGAT5B, MGC12916, MGC16275, MGLL, MGME1, MGMT, MGRN1, MGST1, MGST2, MGST3, MHENCR, MIA2, MIA2-AS1, MIA3, MIAT, MIATNB, MIB1, MIB2, MICA, MICAL1, MICAL2, MICAL3, MICALL1,
MICALL2, MICB, MICOS10, MICOS10-DT, MICOS13, MICU1, MICU2, MICU3, MID1, MID1IP1, MIDEAS, MIDN, MIEF1, MIEF2, MIEN1, MIER1, MIER2, MIER3, MIF, MIF4GD, MIF4GD-DT, MIGA1, MIGA2, MIIP, MILIP,
MILR1, MIMS1, MIMS2, MIMT1, MINAR1, MINCR, MINDY1, MINDY2, MINDY2-DT, MINDY3, MINDY4B, MINK1, MINPP1, MIOS, MIP, MIPEP, MIPEPP3, MIPOL1, MIR1-1, MIR1-1HG, MIR100HG, MIR101-2, MIR10B, MIR1180, MIR1193,
MIR1207, MIR1208, MIR1225, MIR1226, MIR1228, MIR122HG, MIR1237, MIR124-1HG, MIR124-2, MIR124-2HG, MIR124-3, MIR1245B, MIR1250, MIR1255B1, MIR1258, MIR125A, MIR1261, MIR1268A, MIR1271, MIR1273C, MIR1273H, MIR1276, MIR1282, MIR1284, MIR1289-2

Factor: RXRA (retinoid X receptor alpha)
